Organism: Homo sapiens
Source: Harmonizome dataset Pathway Commons Protein-Protein Interactions
Set type: interacting protein
Association: protein-protein associations from low-throughput or high-throughput protein-protein interaction data
Measurement: association by data aggregation

Genes (3):
STXBP1, DYNLT1, UNC13B

Gene list: DOC2B
double C2-like domains, beta. There are at least two protein isoforms of the Double C2 protein, namely alpha (DOC2A) and beta (DOC2B), which contain two C2-like domains. DOC2A and DOC2B are encoded by different genes; these genes are at times confused with the unrelated DAB2 gene which was initially named DOC-2. DOC2B is expressed ubiquitously and is suggested to be involved in Ca(2+)-dependent intracellular vesicle trafficking in various types of cells. [provided by RefSeq, Jul 2008] (NCBI Entrez Gene Database, 8447)
Link: http://www.ncbi.nlm.nih.gov/gene/8447
